Hematopoietic cell, Heart
Homo sapiens, CellMarker 2.0

Cell Ontology: CL:0000988
Papers: Human pre-valvular endocardial cells derived from pluripotent stem cells recapitulate cardiac pathophysiological valvulogenesis. Nature communications 2019 (PMID 31028265) | Expression dynamics of HAND1/2 in in vitro human cardiomyocyte differentiation. Stem cell reports 2021 (PMID 34297940) | Loss of PRC7 subunits primes lineage choice during exit of pluripotency. Nature communications 2021 (PMID 34848733) | Uncovering the molecular identity of cardiosphere-derived cells (CDCs) by single-cell RNA sequencing. Basic research in cardiology 2022 (PMID 35258704)
Tissue: Heart
Condition: normal

Marker genes (13):
- PTPRC (protein tyrosine phosphatase receptor type C): experiment (PMID 35258704)
- KIT (KIT proto-oncogene, receptor tyrosine kinase): experiment (PMID 34297940)
- CARBONIC-ANYDRASE: experiment (PMID 31028265)
- GJA4 (gap junction protein alpha 4): reported as CX37; experiment (PMID 31028265)
- FICOLIN3: experiment (PMID 31028265)
- CD40 (CD40 molecule): experiment (PMID 31028265)
- LATEXIN: experiment (PMID 31028265)
- SOX8 (SRY-box transcription factor 8): experiment (PMID 31028265)
- CD55 (CD55 molecule (Cromer blood group)): experiment (PMID 31028265)
- GATA6 (GATA binding protein 6): review (PMID 34848733)
- ISL1 (ISL LIM homeobox 1): review (PMID 34848733)
- TBX20 (T-box transcription factor 20): review (PMID 34848733)
- HOXP1: experiment (PMID 31028265)
